microRNA set: Stat3
Species: Mus musculus
Database: miEAA, NPInter mature

microRNAs (2):
- mmu-miR-682
- mmu-miR-764-3p
